calcium ion homeostasis
Aspergillus nidulans FGSC A4, Gene Ontology annotations

Any process involved in the maintenance of an internal steady state of calcium ions within an organism or cell.

Identifier: GO:0055074
Synonyms: regulation of calcium ion concentration
Parent terms: is a monoatomic cation homeostasis; is a inorganic ion homeostasis
Child terms with annotated genes: intracellular calcium ion homeostasis (30)
Aspect: biological process
Evidence codes: IEA electronic annotation

Genes annotated directly (2):
- ANIA_02827 (uncharacterized protein): involved in, IEA
- ANIA_05088 (cation-translocating P-type ATPase): involved in, IEA

Further genes annotated to more specific terms (28):
- ace1 (protein sltA)
- ANIA_00471 (protein vcxA)
- ANIA_01628 (Na(+)-exporting P-type ATPase enaB)
- ANIA_01973 (v-SNARE protein VTI1)
- ANIA_02056 (CCDC47 family protein)
- ANIA_03122 (ChAPs family protein)
- ANIA_04266 (sodium/calcium exchanger protein)
- ANIA_04814 (TMEM165/GDT1 family protein)
- ANIA_05529 (serine/threonine protein kinase CBK1)
- ANIA_05743 (calcium-transporting ATPase)
- ANIA_05821 (hydrogen/calcium exchanger domain-containing protein)
- ANIA_06053 (serine/threonine protein kinase)
- ANIA_06642 (Na(+)-exporting P-type ATPase enaA)
- ANIA_06986 (calcium/hydrogen antiporter)
- ANIA_07173 (putative membrane bound cation transporter)
- ANIA_07510 (hydrogen/calcium exchanger domain-containing protein)
- ANIA_07571 (Mechanosensitive ion channel family)
- ANIA_08197 (RNA polymerase II-binding domain-containing protein)
- ANIA_08710 (putative chitin biosynthesis protein (Chs5))
- ANIA_08830 (protein halA)
- ANIA_08864 (putative P-type ATPase)
- ANIA_10250 (uncharacterized protein)
- ANIA_10367 (ion-transporting P-type ATPase SPF1)
- ANIA_10982 (putative potassium/sodium P-type ATPase)
- pmcA (calcium-transporting ATPase pmcA)
- pmcB (calcium-transporting ATPase pmcB)
- pmcC (putative calcium transporting ATPase (Pmc1))
- pmr1 (Ca(2+)/Mn(2+)-transporting P-type ATPase PMR1)
